Organism: Macaca mulatta
Source: Gene Ontology annotations
Aspect: biological process
Evidence codes: IBA biological aspect of ancestor; IEA electronic annotation

Genes annotated directly (1):
- GOSR1 (golgi SNAP receptor complex member 1): involved in, IEA; IBA

GO term: inter-Golgi cisterna vesicle-mediated transport
The directed movement of substances from one Golgi cisterna to another, mediated by small transport vesicles.
Identifier: GO:0048219
Synonyms: inter-Golgi cisterna transport
Parent terms: is a intra-Golgi vesicle-mediated transport
